Organism: Caenorhabditis elegans
Source: WormEnrichr library Phenotypes WormBase 2018
Set type: genes associated with a phenotype

Genes (132):
sago-1, npp-16, kin-10, imb-2, rde-12, isw-1, haf-4, mrpl-24, rsp-7, mut-16, mes-4, rde-8, pir-1, tcer-1, sek-3, sams-2, kle-2, cfim-1, zipt-11, sumv-2, idha-1, cpf-2, rde-1, rpl-23A.2, eif-2Bgamma,
paa-1, T23D8.3, E02H1.1, rpn-10, uri-1, sin-3, pro-2, mog-7, npp-1, ddx-15, drh-3, ruvb-2, mut-7, mfap-1, hecd-1, vsra-1, smg-2, zhit-1, xpo-2, gfl-1, ZK1127.3, zfp-3, snr-7, W06E11.1, rde-11,
sams-3, tftc-5, F26E4.4, rpn-12, sid-1, ZK1127.4, nap-1, dcr-1, M03C11.3, pop-1, smut-1, marc-2, ekl-1, rha-2, skr-1, cin-4, ipp-5, slc-25A42, ZK1098.3, aco-2, phf-30, rba-1, eif-2Balpha, rde-4, ruvb-1,
tceb-3, ncbp-2, drh-1, nrde-2, dpy-20, rde-2, rsd-3, crn-2, ran-3, rde-10, mom-2, hrpu-2, Y61A9LA.10, AC8.6, ints-4, rde-3, spd-5, htz-1, rsd-2, hint-1, let-630, pqn-70, vha-11, prp-17, cdl-1,
fubl-1, vha-3, K12H4.5, F21C3.7, rnp-2, tgs-1, ZK1098.9, sec-5, set-16, cth-2, mut-15, ZK1127.5, cpsf-2, zfp-1, T19B4.5, ZK1098.12, lin-5, npp-9, ncl-1, ints-1, ima-3, mtk-1, sumv-1, ZK1127.6, hda-3,
ego-1, T25G3.3, set-33, prp-21, T24B8.7, znf-622, 21ur-12937

Gene list: RNAi resistant WBPhenotype:0001208
